GO term: mitochondrial tRNA pseudouridine(27/28) synthase activity
Species: Mus musculus
Database: Gene Ontology annotations
Description: Catalysis of the reaction: uridine(27/28) in mitochondrial tRNA = pseudouridine(27/28) in mitochondrial tRNA.
Identifier: GO:0160153
Parent terms: is a tRNA pseudouridine synthase activity
Aspect: molecular function
Evidence codes: IEA electronic annotation; ISO sequence orthology

Genes annotated directly (1):
- Pus1 (pseudouridine synthase 1): enables, IEA; ISO
